GO term: cardiac atrium morphogenesis
Species: Gallus gallus
Database: Gene Ontology annotations
Description: The process in which the cardiac atrium is generated and organized. A cardiac atrium receives blood from a vein and pumps it to a cardiac ventricle.
Identifier: GO:0003209
Parent terms: is a cardiac chamber morphogenesis; part of cardiac atrium development
Child terms with annotated genes: cardiac atrium formation (1); cardiac right atrium morphogenesis (1); atrial cardiac muscle tissue morphogenesis (4); atrial septum morphogenesis (10)
Aspect: biological process
Evidence codes: IEA electronic annotation

Genes annotated directly (2):
- NOTCH1 (notch 1): involved in, IEA
- DLL4 (delta like canonical Notch ligand 4): involved in, IEA

Further genes annotated to more specific terms (15):
- A0A8V0XY91
- ATVR1 (serine/threonine-protein kinase receptor)
- BMP10 (bone morphogenetic protein 10)
- BMP2 (bone morphogenetic protein 2)
- BMPR2 (bone morphogenetic protein receptor type 2)
- GATA4 (GATA binding protein 4)
- ISL1 (ISL LIM homeobox 1)
- MYH7 (myosin, heavy chain 7, cardiac muscle, beta)
- NKX2-5 (NK2 homeobox 5)
- NOG (noggin)
- NOTCH2 (notch 2)
- PROX1 (prospero homeobox 1)
- TBX20 (T-box 20)
- TGFB2 (transforming growth factor beta 2)
- ZFPM1 (zinc finger protein, FOG family member 1)
